Compound: PD226254
Species: Homo sapiens
Database: Probes & Drugs

Targets (4):
- ALDOA (aldolase, fructose-bisphosphate A): biochemical pActivity 4.3
- MAPT (microtubule associated protein tau): biochemical pActivity 4.8
- RAB9A (RAB9A, member RAS oncogene family): biochemical pActivity 6.05
- FBXO3 (F-box protein 3): biochemical pActivity 4.75
